Organism: Homo sapiens
Source: ChEA3 tissue library, brain
Content: genes co-expressed with the factor in samples of this tissue

Co-expressed genes (300):
GADD45B HLA-E ITM2C TRIM47 TSC22D4 TNFSF12 BSG DPP7 FKBP8 SHISA4 ZFP36 CD81 GAS2L1 RHOB CTSD SUN2 IGSF8 CST3 CD74 ADORA1 NUCB1 APOE CLU CDC42EP1 GPT
ITPKB NDRG1 APLP1 ANGPTL4 SNTA1 RASD1 ADAM15 CSRP1 AGT RAMP1 GRINA NHERF2 PTGDS MAP1LC3A PLEKHB1 WBP2 PCSK1N PNPLA6 NFIX RHBDL1 MAOB CTSF CHADL CLIP2 CLPTM1
ABHD8 HSPB8 TMBIM1 GSN SEMA3B MTSS2 APLNR GUK1 FAM107A TMEM151A ITPK1 RUSF1 SLC22A17 KLC2 ABCA3 CRYAB ARRDC2 LAPTM5 PSAP TPP1 PEA15 BIN1 AIFM3 GPRC5B MINK1
PAQR6 PCDHGC3 TLE5 BTBD2 GRK2 GIT1 C1QA AGAP3 KIFC2 TNS2 SCAF1 MGLL MAPK8IP1 ARHGAP23 RNH1 BHLHE40 MLC1 RP11-295K3.1 NAPA JUNB NDRG2 HTRA1 PFKP ROGDI YPEL3
SOX10 MT2A RASL12 PLXNB3 ATP6AP1 MT3 MAPK8IP3 TMEM59L TMEM54 ADGRB2 CADM4 TFE3 THRA INTS1 SEPTIN5 ADAP1 ATP1B2 USF2 C1QC MLF2 ATN1 BCL6 ARHGDIA PIP5K1C C1QB
MIR1199 APOD IRF2BP1 RGCC PSD S100A1 TICAM1 MAP3K10 MAP4 USP20 NBL1 MT1M ARHGEF2 CA7 ABCA2 PPP1R12C PLEKHM2 GDI1 PRDX5 LGI3 PADI2 ACO2 IDUA ARSA TOM1L2
PFKFB3 SIRPA SMOX HCN2 SNCB DGKZ RUSC2 TNK2 S100B FXYD1 ZBTB47 SIRT2 PPP2R5B ANAPC2 MAG HIP1R NSMF PARVG APBB1 MAFK GNG7 SSH3 NR1H2 FURIN DNAJB2
NACC2 SEC14L2 IPO13 CEP170B GIPC1 CLIP3 EGFL7 PER1 ADIRF AP2M1 ZNF358 HLA-C EVI5L SERPINA3 NDUFV1 GDF1 TBC1D9B GFAP TP53INP2 SPRYD3 ARHGEF25 COL9A2 ACADVL PPP1R9B TUBB4A
PLXND1 NR1D1 TESK1 KLK6 LY6E HAPLN2 HDAC5 GPR37L1 LY6H LRRC4B ABHD12 NCDN LRRC32 LMTK1 CAMTA2 RNASE1 ZBTB4 AC104532.2 HLA-DMB FAIM2 ITPKA CSRNP1 ITM2B PREX1 KCNH3
VWF EPHX1 ST6GALNAC6 ASPHD1 VSIR KIF1A ATP6V0E2 ABI3 DKK3 ASPNAT OGFR PTPA NFIC FLOT1 MAPK3 PINK1 GSK3A KCNAB2 GIMAP1-GIMAP5 ARHGEF4 TYROBP NGB SBF1 LTBP3 HSPA2
GNB1 ARHGAP4 BRSK1 KNDC1 SNORC UNC5A SPATA20 NRSN2 CRTC1 NPDC1 VWA1 PFKL INF2 CTSZ KLHDC3 ABTB1 CAPNS1 JPH3 SNPH SOX18 CIC SEPTIN4 GNA15 SH3GLB2 EEF1A2
EXTL1 PLD3 PALM ALDOC GALNT15 SYN1 RP5-1187M17.10 GGT7 KCNJ10 FA2H CENPB CALY TMEM259 ACSL5 CERS1 CLTB RAB5C AJM1 RAB1B MAPRE3 RUNDC3A HLA-A AP2A1 CMTM5 ZER1

Transcription factor: ARID5A (AT-rich interaction domain 5A)
